protein-N(PI)-phosphohistidine-glucose phosphotransferase system transporter activity
Escherichia coli K-12, Gene Ontology annotations

Catalysis of the PEP-dependent, phosphoryl transfer-driven transport of substances across a membrane. The transport happens by catalysis of the reaction: protein N-phosphohistidine + glucose(out) = protein histidine + glucose phosphate(in). This differs from primary and secondary active transport in that the solute is modified during transport.

Identifier: GO:0022855
Synonyms: glucose PTS transporter activity
Parent terms: is a protein-N(PI)-phosphohistidine-carbohydrate phosphotransferase activity; is a D-glucose transmembrane transporter activity
Aspect: molecular function
Evidence codes: IDA direct assay

Complexes and other annotated entities (1):
- Glucose-specific enzyme II complex: enables, IDA PMID:3129430
